ZBTB5 (zinc finger and BTB domain containing 5)
Homo sapiens, ChEA3, ARCHS4 co-expression library

Content: the 300 genes whose expression follows the factor's most closely across public RNA-seq samples

Co-expressed genes (300):
SLC6A16, ESX1, CHD4, SPACA3, SREBF2, SFPQ, HNRNPL, PRRC2A, PRRC2B, NUFIP2, PRPF8, TRAF4, WDR82, NUP153, HCFC1, ELOCP4, NMTRS-TGA3-1, IGHD1-1, IGHD1-14, IGHD1-20, IGHD1-26, IGHD1-7, IGHD1OR15-1A, IGHD1OR15-1B, IGHD2-21,
IGHD4-11, IGHD4-17, IGHD4-23, IGHD4-4, IGHD4OR15-4A, IGHD4OR15-4B, IGHD5-12, IGHD5-18, IGHD5-24, IGHD5-5, IGHD5OR15-5A, IGHD5OR15-5B, IGHD6-13, IGHD6-19, IGHD6-25, IGHD6-6, IGHD7-27, IGHVIII-22-2, TRBD1, TRDD1, TRDD2, TRDD3, TRIM60P10Y, KRTAP5-14P, IGHD3OR15-3A,
IGHD3OR15-3B, TSPY21P, ELOCP13, PANK3, ILF3, RPL7A, TSPY16P, NSD2, MTND3P3, FAM168B, YWHAEP2, GCN1, ASXL1, ELOCP9, SSRP1, EEF1G, KIFC1, CKAP5, CNOT1, IGHD2OR15-2A, IGHD2OR15-2B, TICRR, TCF20, CDY8P, XPO1,
CALCOCO2, CT45A5, MTND3P20, IGHV3OR16-13, SETD5, IPO7, LMNB1, ALDH9A1, CPSF7, POM121, SP1, ZNF664, EEF2, UBE2E1, GOLGA2P7, BAG6, SRRM2, ELOCP10, ELOCP34, SNRNP200, U2AF2, INCENP, SEC16A, LSM14B, GTF3C4,
IGKV2D-36, DDB1, HUWE1, MDC1, RPL4, TCF3, ATXN1L, PBX2, TET3, HIRA, UBR4, ATF4, ACIN1, IGHV3-47, HNRNPUL1, RACGAP1, TRRAP, GTF2I, KDM5C, PIP5K1A, RBM15, HNRNPUL2, ARL5B, CRIPTOP1, RBM12,
CAPRIN1, KDM3B, BLTP2, TRIM28, KDM1A, DCAF7, UBTD2, TRIP12, HNRNPU, HDGF, GANAB, NUP205, TNPO1, PRPF19, USP9YP24, EIF4B, MTA2, DHX9, GPR107, ANKRD52, SMCR8, FUS, BRD2, RNF169, BRK1P2,
ZNF609, HNRNPA3, CBX1, IGHVII-67-1, SMARCD1, CHD8, RCC2, DDX42, YBX1, KPNB1, LARP1, DDX17, CHML, ELOCP17, NCAPD2, KDM2A, GAPDHP26, ARID1A, AP2B1, ABL1, KHDRBS1, RPL13AP2, ACACA, UBE2V1P7, SF1,
RPS11, NEMP1, TAF15, EEF1A1, NOP9, SF3B3, PRKDC, UBQLN1, SMG7, UBQLN4, HASPIN, TUBB, SUPT6H, TPX2, MICOS10P3, UBR5, LMNB2, UBTF, SH3BGRL3, RBMY2UP, CCAR2, KDM5B, SETD1A, SOX12, ATXN2L,
CIZ1, NUP210, SMARCC1, DVL3, HNRNPDP2, PLCG1, PLAGL2, MEX3C, MTOR, TSSK5P, IGSF3, PPP1R15B, ARFGEF2, KDM3A, QSOX2, AFDN, CAMSAP1, HNRNPA0, BAZ2A, BAZ1B, POM121C, KIF2C, APH1A, OTUB2, RAD23B,
HYOU1, GSE1, BCOR, RAD21, DDX11, SMG5, PATL1, UPF1, UQCR11, EIF4G1, DIDO1, CRKL, CMTR1, TOPBP1, RPL23AP42, SRSF1, CT45A6, NONO, RBM15B, KMT2D, REPIN1, SCAF8, AARS1, UBFD1, HNRNPK,
PURB, ZNF629, SPAG5, GCNT2P1, GSK3B, KMT2B, TNPO2, GTF3C1, VARS1, UBP1, ABHD17AP7, ICE1, RPSA, RECQL4, CTCF, LRPPRC, GNB1, MED13L, UBA1, ZFP91, SF3A1, CDKN1B, CCDC85C, WNK1, FOXP4,
ERF, MSI2, CREBZF, ZMYM3, CASC3, SRCAP, ZBTB39, CANX, B2M, CAD, MARCKSL1, SERF2, LRRC59, ZBED4, SMARCA4, MED13, NUMA1, MAZ, JPT2, MOGS, SERTAD2, MTMR4, CDC25A, RTL6, TOMM20
